clocinnamox
Homo sapiens, DSigDB

Evidence: ChEMBL activity

Targets (1):
- OPRM1 (opioid receptor mu 1)
